Organism: Mus musculus
Source: miEAA, GO Annotations indirect mature

microRNAs (49):
- mmu-miR-105
- mmu-miR-106a-5p
- mmu-miR-106b-5p
- mmu-miR-1264-3p
- mmu-miR-129-5p
- mmu-miR-133a-3p
- mmu-miR-149-5p
- mmu-miR-15a-5p
- mmu-miR-17-5p
- mmu-miR-181a-5p
- mmu-miR-1897-5p
- mmu-miR-1933-3p
- mmu-miR-199a-5p
- mmu-miR-20a-5p
- mmu-miR-20b-5p
- mmu-miR-223-3p
- mmu-miR-24-3p
- mmu-miR-26a-5p
- mmu-miR-297a-5p
- mmu-miR-301b-3p
- mmu-miR-3074-2-3p
- mmu-miR-324-3p
- mmu-miR-335-3p
- mmu-miR-340-5p
- mmu-miR-34b-5p
- mmu-miR-362-5p
- mmu-miR-381-3p
- mmu-miR-3969
- mmu-miR-425-5p
- mmu-miR-431-5p
- mmu-miR-466d-5p
- mmu-miR-466i-5p
- mmu-miR-466k
- mmu-miR-466l-5p
- mmu-miR-5101
- mmu-miR-511-5p
- mmu-miR-5124a
- mmu-miR-5126
- mmu-miR-539-3p
- mmu-miR-541-5p
- mmu-miR-669e-5p
- mmu-miR-669f-3p
- mmu-miR-677-5p
- mmu-miR-692
- mmu-miR-706
- mmu-miR-758-3p
- mmu-miR-873a-5p
- mmu-miR-9-5p
- mmu-miR-93-5p

microRNA set: positive regulation of cation channel activity (GO:2001259)
